# cellular response to arsenic-containing substance

Organism: Macaca mulatta
Source: Gene Ontology annotations
Aspect: biological process
Evidence codes: IEA electronic annotation

Any process that results in a change in state or activity of a cell (in terms of movement, secretion, enzyme production, gene expression, etc.) as a result of an arsenic stimulus from compounds containing arsenic, including arsenates, arsenites, and arsenides.

Genes annotated directly (3):
- DDX3X (DEAD-box helicase 3 X-linked): involved in, IEA
- GSTO2 (glutathione S-transferase omega 2): involved in, IEA
- MKNK2 (MAPK interacting serine/threonine kinase 2): involved in, IEA

Further genes annotated to more specific terms (8):
SLC38A2, HSF1, ZFAND1, ZC3H12A, DHX36, HNRNPA1, VCP, MAPK13

Identifier: GO:0071243
Synonyms: cellular response to arsenic
Parent terms: is a response to arsenic-containing substance; is a cellular response to chemical stimulus
Child terms with annotated genes: cellular response to arsenite(3-) (1); cellular response to arsenite ion (3); cellular response to sodium arsenite (4)
